# Ptpn7

Organism: Mus musculus
Source: miEAA, miRTarBase mature

microRNAs (14):
- mmu-miR-709
- mmu-miR-1964-5p
- mmu-miR-1971
- mmu-miR-129-2-3p
- mmu-miR-3064-5p
- mmu-miR-3110-5p
- mmu-miR-1896
- mmu-miR-125a-5p
- mmu-miR-3470a
- mmu-miR-129-1-3p
- mmu-miR-3085-3p
- mmu-miR-3087-3p
- mmu-miR-1981-5p
- mmu-miR-5125
